# PCGF6 (polycomb group ring finger 6)

Organism: Homo sapiens
Source: TFLink, small- and large-scale evidence

Targets (71):
- THAP7 (THAP domain containing 7)
- CKLF-CMTM1 (CKLF-CMTM1 readthrough)
- TASOR (transcription activation suppressor)
- RIOK2 (RIO kinase 2)
- EVI5 (ecotropic viral integration site 5)
- TLCD3B (TLC domain containing 3B)
- CDKL3 (cyclin dependent kinase like 3)
- CCDC126 (coiled-coil domain containing 126)
- RFC1 (replication factor C subunit 1)
- MFAP1 (microfibril associated protein 1)
- GSR (glutathione-disulfide reductase)
- RFX2 (regulatory factor X2)
- TMED1 (transmembrane p24 trafficking protein 1)
- CENPS-CORT (CENPS-CORT readthrough)
- DNAJC11 (DnaJ heat shock protein family (Hsp40) member C11)
- MEPCE (methylphosphate capping enzyme)
- PHF20 (PHD finger protein 20)
- TASOR2 (transcription activation suppressor family member 2)
- ASAH2B (N-acylsphingosine amidohydrolase 2B)
- GCC1 (GRIP and coiled-coil domain containing 1)
- FAM24B (family with sequence similarity 24 member B)
- CENPS (centromere protein S)
- KHSRP (KH-type splicing regulatory protein)
- MGA (MAX dimerization protein MGA)
- CCNT1 (cyclin T1)
- AMN1 (antagonist of mitotic exit network 1 homolog)
- UTP11 (UTP11 small subunit processome component)
- NOC3L (NOC3 like DNA replication regulator)
- FANCD2 (FA complementation group D2)
- MIS12 (MIS12 kinetochore complex component)
- ZNF473 (zinc finger protein 473)
- ZNF14 (zinc finger protein 14)
- DHX40 (DEAH-box helicase 40)
- UBE2B (ubiquitin conjugating enzyme E2 B)
- DERL2 (derlin 2)
- TMEM167B (transmembrane protein 167B)
- COPS7A (COP9 signalosome subunit 7A)
- SPOP (speckle type BTB/POZ protein)
- SCAPER (S-phase cyclin A associated protein in the ER)
- WDR36 (WD repeat domain 36)
- SEH1L (SEH1 like nucleoporin)
- ZNF628 (zinc finger protein 628)
- ZNF606 (zinc finger protein 606)
- TMEM116 (transmembrane protein 116)
- ZCCHC7 (zinc finger CCHC-type containing 7)
- ARMC6 (armadillo repeat containing 6)
- OSCP1 (organic solute carrier partner 1)
- TK2 (thymidine kinase 2)
- ATL3 (atlastin GTPase 3)
- VRK3 (VRK serine/threonine kinase 3)
- RPA2 (replication protein A2)
- SUGP2 (SURP and G-patch domain containing 2)
- VPS29 (VPS29 retromer complex component)
- RHBDD1 (rhomboid domain containing 1)
- ABLIM3 (actin binding LIM protein family member 3)
- ALDOA (aldolase, fructose-bisphosphate A)
- INTS3 (integrator complex subunit 3)
- ARFGAP3 (ARF GTPase activating protein 3)
- TSSK3 (testis specific serine kinase 3)
- CKLF (chemokine like factor)
- ARHGEF1 (Rho guanine nucleotide exchange factor 1)
- DHDDS (dehydrodolichyl diphosphate synthase subunit)
- DDX50 (DExD-box helicase 50)
- LACTB2 (lactamase beta 2)
- ERP29 (endoplasmic reticulum protein 29)
- C19orf38 (chromosome 19 open reading frame 38)
- SNRPD1 (small nuclear ribonucleoprotein D1 polypeptide)
- RAD9B (RAD9 checkpoint clamp component B)
- XKR9 (XK related 9)
- CDIP1 (cell death inducing p53 target 1)
- ZNF790 (zinc finger protein 790)
